Organism: Macaca mulatta
Source: Gene Ontology annotations
Aspect: cellular component
Evidence codes: IEA electronic annotation

Genes annotated directly (2):
- ERBB2 (erb-b2 receptor tyrosine kinase 2): part of, IEA
- ERBB3 (erb-b2 receptor tyrosine kinase 3): part of, IEA

GO term: ERBB3:ERBB2 complex
A heterodimeric complex between the tyrosine kinase receptor ERBB2 and a ligand-activated receptor ERBB3. ERBB2, which does not bind any known ligand, is activated through formation of a heterodimer with another ligand-activated ERBB family member such as ERBB3.
Identifier: GO:0038143
Parent terms: is a plasma membrane signaling receptor complex
